Gene set: nuclear membrane organization
Species: Homo sapiens
Database: Harmonizome dataset GO Biological Process Annotations 2025
Description: A process that is carried out at the cellular level which results in the assembly, arrangement of constituent parts, or disassembly of the nuclear inner or outer membrane. (Gene Ontology, GO_0071763)
Link: http://amigo.geneontology.org/amigo/term/GO:0071763
Set type: biological process
Association: gene-biological process associations from curated gene annotations
Measurement: association by literature curation

Genes (29):
- CHMP6 (charged multivesicular body protein 6)
- CHMP4C (charged multivesicular body protein 4C)
- TOR1A (torsin family 1 member A)
- UBXN2A (UBX domain protein 2A)
- RNF103-CHMP3 (RNF103-CHMP3 readthrough)
- VPS4B (vacuolar protein sorting 4 homolog B)
- SPAST (spastin)
- NEMP1 (nuclear envelope integral membrane protein 1)
- TOR1B (torsin family 1 member B)
- DCTN1 (dynactin subunit 1)
- LEMD2 (LEM domain nuclear envelope protein 2)
- EMD (emerin)
- CHMP1A (charged multivesicular body protein 1A)
- PLK1 (polo like kinase 1)
- TOR1AIP1 (torsin 1A interacting protein 1)
- CHMP5 (charged multivesicular body protein 5)
- CHMP2B (charged multivesicular body protein 2B)
- GPER1 (G protein-coupled estrogen receptor 1)
- CHMP4B (charged multivesicular body protein 4B)
- CHMP2A (charged multivesicular body protein 2A)
- CHMP7 (charged multivesicular body protein 7)
- UBXN2B (UBX domain protein 2B)
- NSFL1C (NSFL1 cofactor)
- TMEM43 (transmembrane protein 43)
- VPS4A (vacuolar protein sorting 4 homolog A)
- TARDBP (TAR DNA binding protein)
- SERPINA2 (serpin family A member 2 (gene/pseudogene))
- AKAP8L (A-kinase anchoring protein 8 like)
- CHMP1B (charged multivesicular body protein 1B)
